Organism: Rattus norvegicus
Source: Alliance of Genome Resources disease annotations
Evidence codes: IDA direct assay; IEA electronic annotation; IEP expression pattern

Associated genes (60):
- Uts2 (urotensin 2): implicated via orthology, IEA based on UTS2 (Hsa)
- Atp2b2 (ATPase plasma membrane Ca2+ transporting 2): marker via orthology, IEA based on ATP2B2 (Hsa)
- Atp2b1 (ATPase plasma membrane Ca2+ transporting 1): marker via orthology, IEA based on ATP2B1 (Hsa)
- Igf1 (insulin-like growth factor 1): marker via orthology, IEA based on IGF1 (Hsa)
- Gck (glucokinase): implicated via orthology, IEA based on GCK (Hsa)
- S100g (S100 calcium binding protein G): marker via orthology, IEA based on S100G (Hsa)
- Srrm1 (serine and arginine repetitive matrix 1): marker via orthology, IEA based on SRRM1 (Hsa)
- Hnf1a (HNF1 homeobox A): implicated via orthology, IEA based on HNF1A (Hsa)
- Rbp4 (retinol binding protein 4): marker via orthology, IEA based on RBP4 (Hsa)
- Apod (apolipoprotein D): marker via orthology, IEA based on APOD (Hsa)
- Bnip3l (BCL2 interacting protein 3 like): marker, IEP PMID:26512955
- Itpr1 (inositol 1,4,5-trisphosphate receptor, type 1): marker via orthology, IEA based on ITPR1 (Hsa)
- Il6 (interleukin 6): implicated via orthology, IEA based on IL6 (Hsa)
- Cyp27b1 (cytochrome P450, family 27, subfamily b, polypeptide 1): marker via orthology, IEA based on CYP27B1 (Hsa)
- Hbb-bt (hemoglobin, beta adult t chain): implicated via orthology, IEA based on HBB (Hsa)
- Ryr2 (ryanodine receptor 2): marker via orthology, IEA based on RYR2 (Hsa)
- Lipc (lipase C, hepatic type): marker, IEP PMID:10600655
- Icam1 (intercellular adhesion molecule 1): marker via orthology, IEA based on ICAM1 (Hsa)
- Hnf4a (hepatocyte nuclear factor 4, alpha): marker, IEP PMID:19435144 | implicated via orthology, IEA based on HNF4A (Hsa)
- Lep (leptin): marker via orthology, IEA based on LEP (Hsa)
- Retn (resistin): marker via orthology, IEA based on RETN (Hsa)
- Cyp2r1 (cytochrome P450, family 2, subfamily r, polypeptide 1): marker via orthology, IEA based on CYP2R1 (Hsa)
- Angptl6 (angiopoietin-like 6): marker via orthology, IEA based on ANGPTL6 (Hsa)
- Trpv6 (transient receptor potential cation channel, subfamily V, member 6): marker via orthology, IEA based on TRPV6 (Hsa)
- Gpx1 (glutathione peroxidase 1): implicated, IDA PMID:22342560
- Itpr2 (inositol 1,4,5-trisphosphate receptor, type 2): marker via orthology, IEA based on ITPR2 (Hsa)
- Trpv5 (transient receptor potential cation channel, subfamily V, member 5): marker via orthology, IEA based on TRPV5 (Hsa)
- Gh1 (growth hormone 1): marker via orthology, IEA based on GH1 (Hsa)
- Adipoq (adiponectin, C1Q and collagen domain containing): marker, IEP PMID:23608331 | marker via orthology, IEA based on ADIPOQ (Hsa)
- Dnah8 (dynein, axonemal, heavy chain 8): marker via orthology, IEA based on DNAH8 (Hsa)
- Ryr1 (ryanodine receptor 1): marker via orthology, IEA based on RYR1 (Hsa)
- Cdkal1 (CDKAL1 threonylcarbamoyladenosine tRNA methylthiotransferase): implicated via orthology, IEA based on CDKAL1 (Hsa)
- Ahsg (alpha-2-HS-glycoprotein): marker via orthology, IEA based on AHSG (Hsa)
- Ins2 (insulin 2): marker via orthology, IEA based on INS (Hsa)
- Ccl12 (C-C motif chemokine ligand 12): marker via orthology, IEA based on CCL2 (Hsa)
- Tcf7l2 (transcription factor 7 like 2): implicated via orthology, IEA based on TCF7L2 (Hsa)
- Il10 (interleukin 10): marker via orthology, IEA based on IL10 (Hsa)
- Ins1 (insulin 1): marker via orthology, IEA based on INS (Hsa)
- Hbb-b1 (hemoglobin, beta adult major chain): implicated via orthology, IEA based on HBB (Hsa)
- Dcn (decorin): marker via orthology, IEA based on DCN (Hsa)
- Calb1 (calbindin 1): marker via orthology, IEA based on CALB1 (Hsa)
- Igf1r (insulin-like growth factor 1 receptor): marker, IEP PMID:22241286
- Ryr3 (ryanodine receptor 3): marker via orthology, IEA based on RYR3 (Hsa)
- Atp2b4 (ATPase plasma membrane Ca2+ transporting 4): marker via orthology, IEA based on ATP2B4 (Hsa)
- Itpr3 (inositol 1,4,5-trisphosphate receptor, type 3): marker via orthology, IEA based on ITPR3 (Hsa)
- Plat (plasminogen activator, tissue type): marker via orthology, IEA based on PLAT (Hsa)
- Igfbp3 (insulin-like growth factor binding protein 3): marker via orthology, IEA based on IGFBP3 (Hsa)
- Met (MET proto-oncogene, receptor tyrosine kinase): implicated via orthology, IEA based on Met (Mmu)
- Vdr (vitamin D receptor): marker via orthology, IEA based on VDR (Hsa)
- Atp2b3 (ATPase plasma membrane Ca2+ transporting 3): marker via orthology, IEA based on ATP2B3 (Hsa)
- Inhba (inhibin subunit beta A): marker via orthology, IEA based on INHBA (Hsa)
- Lepr (leptin receptor): implicated via orthology, IEA based on Lepr (Mmu)
- Cyp24a1 (cytochrome P450, family 24, subfamily a, polypeptide 1): marker via orthology, IEA based on CYP24A1 (Hsa)
- Ggt1 (gamma-glutamyltransferase 1): marker via orthology, IEA based on GGT1 (Hsa)
- Gad2 (glutamate decarboxylase 2): implicated via orthology, IEA based on GAD2 (Hsa)
- Ogg1 (8-oxoguanine DNA glycosylase): marker via orthology, IEA based on OGG1 (Hsa)
- Hbbl1 (hemoglobin subunit beta like 1): implicated via orthology, IEA based on HBB (Hsa)
- Mir133a1 (microRNA 133a-1): marker, IEP PMID:26512955
- Ccl2 (C-C motif chemokine ligand 2): marker via orthology, IEA based on CCL2 (Hsa)
- Insr (insulin receptor): marker, IEP PMID:22241286 | implicated via orthology, IEA based on INSR (Hsa)

Further genes annotated to more specific terms (1):
- Dis3l2 (DIS3-like 3'-5' exoribonuclease 2)

Disease: gestational diabetes
A diabetes mellitus that manifests during pregnancy.
Identifier: DOID:11714
Synonyms: GDM; gestational diabetes mellitus; maternal gestational diabetes mellitus; Pregnancy-Induced Diabetes
Parent terms: is a Pregnancy Complications; is a diabetes mellitus
Child terms with annotated genes: Fetal Macrosomia (1)
